PMC10121712-41467 2023 37437 MOESM21 ESM.xlsx-PAM-Up
Homo sapiens, Enrichr library Rummagene signatures

Study: PMC10121712
Set type: gene sets mined from supplementary tables of open-access papers
Resource: https://rummagene.com/

Labelled up (296):
AAGAB, ABCA1, ABCC3, ABCD2, ABCG1, ABHD12, ABHD4, ACADSB, ADCY3, ADGRE1, ADI1, ADIPOR1, AIG1, AKIRIN1, AKR1A1, ALAS1, ALDOA, AMDHD2, ANXA4, ANXA5, APLP2, APOE, ARHGAP19, ARHGAP25, ARL8B,
ASAH1, ASB10, ASPH, ATF3, ATP13A1, ATP1A3, ATP1B3, ATP6AP2, ATP6V0A1, ATP6V0D1, ATP6V1A, ATP6V1B2, ATP6V1C1, ATP6V1G1, ATXN10, BCAR3, BLNK, BNIP3, C3AR1, CADM1, CAMK1, CANT1, CANX, CCL18, CCL3,
CCL3L1, CCL3L3, CD180, CD276, CD63, CD68, CD83, CD86, CD9, CHMP6, CLCN7, CLEC7A, CLN3, CLN5, CLN8, CLTA, CMTM3, CNDP2, COLEC12, COLGALT1, COMMD9, COPA, CORO1C, CREG1, CSF1,
CSTB, CTNNB1, CTSA, CTSB, CTSD, CTSL, CTSV, CTSZ, CUEDC2, CYFIP1, DDOST, DGKZ, DNAJC13, DNASE2, DPP7, DTNBP1, ECD, ECI2, EDEM1, EDEM2, EEPD1, ENPP1, EPHX1, EVI2A, FABP5,
FABP5P3, FAM20C, FLCN, FOLR2, FOLR3, FRRS1, FUCA1, FUCA2, GAA, GALK2, GALNS, GAPDH, GAS6, GATM, GBA1, GGA2, GLB1, GNG12, GNPDA1, GNS, GPNMB, GPR137B, GPR157, GPR160, GPX3,
GRAMD1B, GRN, GUSB, GYG1, HEXA, HIF1A, HMOX1, HPGDS, HPSE, HSDL1, HSPA5, IDH1, IDUA, IGF1, INTS6L, ITGAX, LAG3, LAMP1, LAMP2, LDHA, LGMN, LIPA, LMO2, LPGAT1, LPL,
LRP1, LRPAP1, M6PR, MAN1C1, MAN2B1, MAN2B2, MEIS3, MEIS3P1, MEIS3P2, MFSD1, MFSD11, MIF, MPI, MR1, MROH1, MYO1E, NAGK, NAGLU, NCEH1, NEK6, NEK7, NGLY1, NPC2, NPL, NPNT,
NRP1, NUCB1, OGDH, OPLAH, OSBPL11, OSTM1, OXCT1, P4HB, PDE8B, PEPD, PFKFB3, PFKL, PGM2, PKM, PLD3, PLEK, PLIN2, PLIN3, PLPP1, PLXDC2, PLXNB2, PMP22, PNPLA7, PPT1, PROS1,
PRPS2, PRUNE2, PSAT1, PSMB6, PTPRA, PYROXD2, RAB11FIP5, RAB31, RAP2B, RASGRP3, RCBTB2, RENBP, RFTN1, RGL1, RIN2, RNF128, RRAGC, S1PR1, SASH1, SCAMP2, SCARB2, SCPEP1, SDC4, SDCBP, SEC61A1,
SEL1L, SELENOP, SERINC1, SERPINE2, SGPL1, SIRPA, SIRT2, SLC12A2, SLC16A3, SLC17A5, SLC23A2, SLC25A39, SLC25A4, SLC25A5, SLC2A1, SLC31A1, SLC37A2, SLC38A10, SLC38A12, SLC38A7, SLC46A3, SLC66A1, SLC6A6, SLC7A8, SNN,
SOAT1, SORD, SPCS2, SPEG, SPNS1, SPP1, ST6GAL1, STAB1, STX2, SULF2, SURF4, SYNGR1, TBC1D16, TBC1D22A, TECPR1, TGFA, TIMP2, TLN2, TLR1, TLR7, TMEM106A, TMEM144, TMEM86A, TMEM9B, TNFRSF21,
TPI1, TPP1, TREM2, TRIM35, TSPAN4, TTYH2, TTYH3, TXNDC16, UAP1L1, VAC14, VPS29, VPS33A, VPS35, VPS41, VWA5A, WDFY1, WDR1, WDR7, WLS, WSB2, YBX1
